Growth cone lamellipodium
Homo sapiens, Enrichr library Jensen COMPARTMENTS

Set type: proteins located in a subcellular compartment
Resource: http://compartments.jensenlab.org/

Genes (20):
- SORBS2 (sorbin and SH3 domain containing 2)
- CDC42 (cell division cycle 42)
- EFNA5 (ephrin A5)
- TIAM2 (TIAM Rac1 associated GEF 2)
- RACK1 (receptor for activated C kinase 1)
- NRP1 (neuropilin 1)
- ARPC1A (actin related protein 2/3 complex subunit 1A)
- RHOA (ras homolog family member A)
- PTK2B (protein tyrosine kinase 2 beta)
- RHOG (ras homolog family member G)
- NCAM1 (neural cell adhesion molecule 1)
- FLOT1 (flotillin 1)
- CRK (CRK proto-oncogene, adaptor protein)
- MSN (moesin)
- RDX (radixin)
- TIAM1 (TIAM Rac1 associated GEF 1)
- CBL (Cbl proto-oncogene)
- MICAL1 (microtubule associated monooxygenase, calponin and LIM domain containing 1)
- SEMA3A (semaphorin 3A)
- EZR (ezrin)
